Gene list: il17rc
Species: Homo sapiens
Database: Harmonizome dataset GeneRIF Biological Term Annotations
Description: interleukin 17 receptor C. This gene encodes a single-pass type I membrane protein that shares similarity with the interleukin-17 receptor (IL-17RA). Unlike IL-17RA, which is predominantly expressed in hemopoietic cells, and binds with high affinity to only IL-17A, this protein is expressed in nonhemopoietic tissues, and binds both IL-17A and IL-17F with similar affinities. The proinflammatory cytokines, IL-17A and IL-17F, have been implicated in the progression of inflammatory and autoimmune diseases. Multiple alternatively spliced transcript variants encoding different isoforms have been detected for this gene, and it has been proposed that soluble, secreted proteins lacking transmembrane and intracellular domains may function as extracellular antagonists to cytokine signaling. [provided by RefSeq, Feb 2011] (NCBI Entrez Gene Database, 84818)
Set type: biological term
Association: gene-biological term associations from literature-supported statements describing functions of genes
Measurement: association by literature curation

Genes (11):
- CHL1 (cell adhesion molecule L1 like)
- CNTNAP2 (contactin associated protein 2)
- DSCAM (DS cell adhesion molecule)
- IL17A (interleukin 17A)
- IL17RA (interleukin 17 receptor A)
- IL17RC (interleukin 17 receptor C)
- IL22RA1 (interleukin 22 receptor subunit alpha 1)
- MAPK1 (mitogen-activated protein kinase 1)
- MAPK3 (mitogen-activated protein kinase 3)
- NFKB1 (nuclear factor kappa B subunit 1)
- TNFRSF11B (TNF receptor superfamily member 11b)
